Transcription factor: MZF1 (myeloid zinc finger 1)
Species: Homo sapiens
Database: ChEA3 tissue library, hematopoietic
Content: genes co-expressed with the factor in samples of this tissue

Co-expressed genes (300):
NOC4L RP11-589M4.2 USP27X RPL34P1 DNAH1 SLC22A4 RBCK1 OR2A4 JMJD8 RP11-20I6.1 RP1-186E20.1 AC026369.1 RP13-492C18.1 PRY AL133247.3 GSTK1 SLC2A10 CAV3 RP11-445P17.6 FAM53A SAPCD1 RP11-230C9.1 MEX3C YTHDF3 RPS2P39
RP11-468N14.09 ZNF317P1 BTN2A1 TP53BP2 PRY2 RP11-58A11.2 CDK15 THAP12P8 AC018892.9 RP11-293D9.2 OBSL1 PPP6R2 RPL18P11 CTB-31N19.2 TMEM198B CRACR2B RP5-937E21.8 GRIPAP1 GLYCTK ZNF609 LENG8 MRPL53P1 HAPLN4 RP11-350D17.3 MYO15B
CICP14 OCRL ARL4AP2 YES1P1 SLC35B1 TM9SF4 OR9S24P SYNGAP1 NAP1L4P1 RP11-99A14.1 RP11-216N21.1 DDX41 RP11-646J21.7 MAPK8IP3 AK3 CPSF1 ACADVL GALNT12 CRIPAK RP11-1046B16.1 ZDHHC8 GAPDHP32 TMEM259 SYNRG INPPL1
KIRREL1 PDE1B CCDC17 NAT14 RP11-533F5.2 CEP44 WASH5P RP11-958N24.1 LTK CCDC171 SLC75A1 ARHGAP4 PIEZO1 DAZAP1 BIRC8 SRRM2 LRCH4 WRAP73 AKAP17A ARHGEF1 RP4-816N1.8 MAPK11 ANAPC2 PARP10 KLF16
HDAC10 GLYAT DND1 CLCN7 GIGYF1 NEURL4 RP11-1212A22.1 DDX17 SUN2 NOP53 ARMC5 SLC38A10 CCKBR SNRNP70 SLC5A6 PNPLA2 PKD1P1 TUBGCP6 TBC1D10C SH2B1 RP3-477M7.5 PRKCA ACIN1 MTCO2P11 TSC22D4
ABHD17A MARK2 TYK2 ARPP19 RPS3P6 CHD3 TEAD3 DGKZ ZNF316 NCOR2 RP11-168J18.6 BAHCC1 PPP6R1 DSG4 SNAPC4 KHNYN AC018512.1 RP11-540B6.3 ZNF417 MTRES1 MPRIP INPP5D KLF6 DDX39B PBX2
GRK2 RP11-488L18.4 RP3-431A14.4 NUMA1 PLXNB1 OSBPL5 SUGP2 LTB4R2 CTD-2224J9.4 GTPBP3 BX842568.4 CAPN15 ATG16L2 MBOAT7 KPNA4 CLASRP RP11-1378G18.1 CHPF2 REXO1 ATF6B INO80B RASGRP2 ADD1 ZNF768 CCDC188
TBC1D9B GOLGA8N LINC00265-2P HGS ZMYND10 JUND PLCB2 LIMD2 RP11-356C4.6 MADD SF1 VPS52 IRF3 HERC2P2 ARHGAP33 USF2 ARHGAP45 VIM2P MLLT6 KCNAB2 AKT1 LMF2 KIFC2 RP11-14K2.1 CIC
PBXIP1 FBRSL1 ARL4AP1 TNPO2 RP11-1100L3.4 INTS1 HNRNPL VWA8 ZSWIM3 PLXNB2 C8orf58 INTS15 PHF13 ACAP3 MTA1 KMT2D MAN2C1 P2RY4 ABCC1 BRD2 GLYR1 PLXND1 RELA CLIP2 MYO18A
ZBTB7B ARHGEF2 RP11-810K23.10 CARD9 STAT6 PPP1R12C TELO2 MAN2B1 RHOT2 SBF1 PRRC2A TPT1P1 PCNX3 CCDC88B INVS ATXN2L PRR12 NDOR1 TNRC18 XXBAC-BPG111L9.8 FBRS PPAN-P2RY11 PIDD1 TTC7A PPP1R3D
RASAL3 PPP1R9B ADGRE5 PCSK4 WDR5B KDM5C NSMF PRAM1 H1-10 SH3BP1 PKN1 DCAF15 TP53I13 SPN ZMIZ2 VIM CTC-281F24.5 NUP210 SACK1F RP11-525E9.1 JMJD7-PLA2G4B GRIK5 GRAMD4 HNRNPUL1 ZNF345
PREX1 FAM78A SLC25A6P2 RBM33 LZTS2 RP11-172F4.2 WDTC1 IER2 ESYT2 AL356806.3 ATXN7L3 WAS CYBC1 EHBP1L1 PRSS16 HMGB1P3 DGKD TMEM138 MCL1 PNPLA6 AC093162.5 NSMCE3 GMIP MYO9B PLAGL1
